Gene list: PMC4648367 F7
Species: Homo sapiens
Database: Enrichr library PFOCR Pathways 2023
Study: PMC4648367
Set type: genes read from a pathway figure of a published paper
Resource: https://pfocr.wikipathways.org/

Genes (10):
ANKRD1, LPA, CCN1, EGF, CCN2, PDK1, EGFR, LATS1, NRG1, ERBB4
